NONHSAG013417
Homo sapiens, miEAA, NPInter mature

microRNAs (2):
- hsa-miR-217-5p
- hsa-miR-493-5p
